GO term: L-tryptophan transmembrane transport
Species: Mus musculus
Database: Gene Ontology annotations
Description: The directed movement of L-tryptophan across a membrane.
Identifier: GO:1904556
Parent terms: is a tryptophan transport; is a L-alpha-amino acid transmembrane transport
Aspect: biological process
Evidence codes: IEA electronic annotation; IMP mutant phenotype; ISO sequence orthology; ISS sequence or structural similarity

Genes annotated directly (1):
- Slc7a5 (solute carrier family 7 (cationic amino acid transporter, y+ system), member 5): involved in, IMP PMID:25450809; ISS; IEA; ISO
